# double outlet right ventricle

Organism: Rattus norvegicus
Source: Alliance of Genome Resources disease annotations
Evidence codes: IEA electronic annotation

Incomplete transposition of the great vessels in which both the AORTA and the PULMONARY ARTERY arise from the RIGHT VENTRICLE. The only outlet of the LEFT VENTRICLE is a large ventricular septal defect (VENTRICULAR SEPTAL DEFECTS or VSD). The various subtypes are classified by the location of the septal defect, such as subaortic, subpulmonary, or noncommitted.

Associated genes (3):
- Cfc1 (cryptic, EGF-CFC family member 1): implicated via orthology, IEA based on Cfc1 (Mmu)
- Ece1 (endothelin converting enzyme 1): implicated via orthology, IEA based on Ece1 (Mmu)
- Isl1 (ISL LIM homeobox 1): implicated via orthology, IEA based on ISL1 (Hsa)

Identifier: DOID:6406
Synonyms: dextrotransposition of aorta; Double Outlet Right Ventricle, Noncommitted VSD; Double Outlet Right Ventricle, Subaortic VSD; Double Outlet Right Ventricle, Subpulmonary VSD; double outlet right ventricle with subpulmonary ventricular septal defect; Taussig Bing Anomaly
Parent terms: is a dextro-looped transposition of the great arteries; is a ventricular septal defect
